Organism: Homo sapiens
Source: ChEA3 tissue library, all tissues
Content: genes co-expressed with the factor in samples of this tissue

Co-expressed genes (300):
ZC3H12A CD274 RNF19B TRAF1 SLAMF7 NFKB1 PFKFB3 IL1B ICAM1 ACOD1 TNF SOCS3 PTGS2 IL1RN IL10 DUSP5 CSF2RA IL27 PLAUR GPR132 CCRL2 CCR5 MAP3K8 ADORA2A SOD2
IRAK2 AMPD3 ARHGAP31 MMP19 PIM3 NIPAL4 TNFAIP2 NFKB2 GPR84 TNIP3 TNIP1 IER3 FOSL2 SERPINB2 MSC DHX58 CD83 LILRB4 TICAM1 LILRB2 NINJ1 EHD1 USP12 CXCL8 IL10RA
OASL OLR1 SOCS1 IL6 EMILIN2 PTPN1 BCL3 STX11 CD40 GCM1 BACH1 PIK3R5 ZNFX1 CXCL3 NOD2 SPSB1 LILRB1 SMAD7 SRC RELB CD80 AC013444.1 SIGLEC1 LACTB ABTB2
CD86 RNF144B IL15RA TNFSF9 SQOR CSRNP1 TNFAIP8 DSE LAMP3 TNFRSF1B GADD45B NEURL3 NR4A3 ZNF267 HELZ2 SLC15A3 CLCF1 RAB7B CD68 TTL TFEC CCL3L3 SAMSN1 IFIH1 FNIP2
GPR31 NFKBIE COXFA4L3 NLRP3 INSIG1 GBP1 SLC43A2 FFAR3 CEBPB ZNRF2 CMPK2 SLC2A6 ATP13A3 BCL2A1 RP11-329N22.2 IER5 KMO B4GALT5 SUSD6 NOCT AC008686.1 TRIP10 PELI1 IL1A CDKN1A
ZFYVE26 PILRA SLAMF1 TRIM25 DRAM1 FKBP9P1 SPATA13 FLVCR2 CFAP251 SBNO2 LILRA3 GRAMD1A CXCL16 CXCL11 DUSP2 CASP5 RP11-12A2.1 GPR35 METRNL NFKBIZ LAP3 SPHK1 BPTF CYP27B1 TIPARP
SERPINB8 RSAD2 ADA2 RIPK1 ATF3 RP11-443P15.2 NFE2L2 CH507-9B2.1 TLR2 GM2A PTGIR ATF6 PPP1R15B PIK3AP1 IDO1 VDAC1P8 IFIT3 CTSZ ACSL1 P2RX7 MAN2B1 MAPKAPK2 GCH1 HIVEP2 LILRB5
ELF4 HLA-DRA CREG1 LRP12 FLCN ELL DENND5A MAFG ADGRE2 TNFAIP3 SGPP2 SNX9 ADRB1 RASL11A MS4A7 N4BP1 EPOP MX2 PI4K2A LITAF ARHGEF11 IFIT2 IFNGR2 CD4 GBP2
CXCL2 C3AR1 LILRA5 CCL3 FEM1A CXCL9 GPR137B ADPRH SMCR8 GNA13 APOL3 PDGFB CD300E MYO9B HIVEP3 ARK2C CYP1B1 PI4K2B HCK LCP2 FCER1G HCAR2 KCNK13 ARHGEF10 PSAP
NFKBIA USP18 CD163 TP53BP2 CPEB2 KDM7A CCR1 FTL LIPN LYN PLSCR1 RP2 PPTC7 NCF2 EPSTI1 RGL1 KDM6B EHD4 MCL1 NAMPTP1 C1QC AC079325.6 MTF1 LY86 PTPRE
RP5-928E24.4 XXBAC-BPG541D20.6 IFI30 LY96 ITGAX FCAMR TIFAB IRF1 TMEM51 CCL3L1 CSF1R TLR8 FZD5 XXBAC-BPG116M5.17 RIGI TOM1 ETF1 STAT5A HAPLN3 SULT1A1 OGFRL1 HLA-DRB1 FMNL3 MGAT1 SNAI1
PLEK FOLR2 CLEC6A NUFIP2 TMEM127 SNX10 ZNF578 SAMHD1 IFNB1 ISG20 APOL6 CASP1 LHFPL2 MAP2K3 IRF5 PDE4B B4GALT1 BTG2 ZNF710 TSLP ZNF597 AQP9 SIRPA CTSB MOB3C

Transcription factor: ETV3 (ETS variant transcription factor 3)
